GO term: phlorizin hydrolase activity
Species: Macaca mulatta
Database: Gene Ontology annotations
Description: Catalysis of the reaction: phlorizin + H2O = beta-D-glucose + phloretin.
Identifier: GO:0140749
Parent terms: is a hydrolase activity, hydrolyzing O-glycosyl compounds
Aspect: molecular function
Evidence codes: IEA electronic annotation

Genes annotated directly (1):
- LCT (lactase): enables, IEA
